Organism: Homo sapiens
Source: Harmonizome dataset GWASdb SNP-Phenotype Associations
Set type: phenotype
Association: gene-phenotype associations by manual GWAS curation
Measurement: genetic association by data aggregation from genome-wide association and other genetic association studies

Genes (44):
HBB, OR51F1, OR51B5, ABO, ATP2B4, CDH13, POMGNT2, ZNF804A, DDC, NR1I2, OR51E2, MAST2, DIS3L2, SLC24A3, PLXNA4, MTHFD1L, CNNM1, PLEKHA6, PRKN, FAM53B, CIAPIN1, MAML2, STON2, WWOX, MEIS1,
MTMR10, HNMT, POLR2C, TSHZ2, STAC, HNRNPUL1, OR13D1, CHST11, GABRG3, LRRTM4, LOC648987, RYR2, ZNF329, HIVEP3, OPCML, LOC400927, LINC01587, DCLK1, DEPTOR

Gene list: hemoglobinuria
Link: http://jjwanglab.org/gwasdb/gwasdb2/gwasdb2/go_trait/HP:0003641
